Relations of Homo sapiens ADGRB1 in MSigDB transcription factor motif sets, through Pathway Commons

ADGRB1 has its expression controlled by TFDP1; TP53; VDR.